# PD229952

Organism: Homo sapiens
Source: Probes & Drugs

Targets (5):
- KMT2A (lysine methyltransferase 2A): biochemical pActivity 4.7
- LMNA (lamin A/C): biochemical pActivity 4.45
- MEN1 (menin 1): biochemical pActivity 4.7
- PTPN11 (protein tyrosine phosphatase non-receptor type 11): biochemical pActivity 6.5
- RORC (RAR related orphan receptor C): biochemical pActivity 5.5
